CUCAAAC
Mus musculus, miEAA, miRBase Seed family mature

microRNAs (3):
- mmu-miR-292a-5p
- mmu-miR-293-5p
- mmu-miR-290a-5p
